# mRNA alternative polyadenylation

Organism: Caenorhabditis elegans
Source: Gene Ontology annotations
Aspect: biological process
Evidence codes: IBA biological aspect of ancestor

The process of generating multiple mRNA molecules with variable 3'-end length formation from a given pre-mRNA by differential use of cleavage and polyadenylation signals (pA signals).

Genes annotated directly (1):
- cfim-2 (Cleavage and polyadenylation specificity factor subunit 6;RRM domain-containing protein): involved in, IBA

Identifier: GO:0110104
Parent terms: is a mRNA 3'-end processing
